intestinal cancer
Homo sapiens, Harmonizome dataset GWASdb SNP-Disease Associations

A gastrointestinal system cancer that is located_in the intestine. (Human Disease Ontology, DOID_10155)

Link: http://jjwanglab.org/gwasdb/gwasdb2/gwasdb2/go_trait/DOID:10155
Set type: disease
Association: gene-disease associations by manual GWAS curation
Measurement: genetic association by data aggregation from genome-wide association and other genetic association studies

Genes (379):
SMAD7 POU2AF3 POU2AF2 PCDH9 FRMD4A LAMA5 POLD3 CNTNAP2 SCUBE1 CADM1 RHPN2 TBC1D22A CNTN5 SLC8A1 ATXN1 PCDH15 SLC22A3 ANKS1B CDH1 MLPH MYNN ADCY2 C1orf21 CCND2 WHRN
LAMC1 GREM1 TBX3 NBAS PDE3A HSPA12A IFNLR1 CACNA2D3 SOX6 APBB1IP BBX DCBLD1 TPH2 TRPM3 LPP GJA3 SYNJ2 RARS1 CALCR MALRD1 LINC00303 SLC51A LILRB4 RUFY4 ARHGAP35
ZKSCAN1 CLPB SH2D4B SMARCAD1 SLC44A5 COL5A1 CELSR1 DTNB ZFAND4 PDE1A SMAD6 AKAP13 CDKAL1 ZC3HAV1 FER1L5 XDH APP KLHL32 CYRIB CPS1 TRAPPC9 PTPRJ CXCR2 HIKESHI MECOM
RIC1 TRMT2A IL7R HSP90AA6P GALNT10 SMTNL2 PALS1 GUCY1A2 FRMD5 LOC339975 SPINT1 METTL2A SUPT3H CHN2 GPR149 BSG DERA EGFR SHLD1 SPMIP2 GALNT1 RYR2 AIG1 MAGI1 ARFGEF1
MDGA2 MAP2 SLC26A3 MCTP1 KCNIP1 PLK3 RNF144B DNAH6 CASZ1 ITPR1 TDRD9 EDAR GARIN2 CDK8 UBASH3B ABCC6 ERBB4 NRXN3 CHD9 BMPR1B CYP2C8 ZNF385D ADAMTSL3 CHST11 PXDNL
TPK1 ANKFN1 ELMO1 SMAD3 MAP4K4 USH2A SUSD5 SLC6A3 COL25A1 PRICKLE1 CDH13 NOL8 KIAA1671 USP45 CAPSL PAX2 P3H2 DSE SLX9 CSMD1 TOGARAM1 ALPK3 AOX2P LHPP DEUP1
PTPRD RPS6KA2 KCNJ3 GRIN2B FGF12 LPA SDHAF3 NRG3 VIT RHD CLCN6 ITGAM LILRA4 SECTM1 TMEM248 ZBTB7C MYLK ZNF652 SCFD2 CENPP ZNF407 EIF2B3 KCNQ1 FMN2 ARMC8
LINC00540 SOX5 MEMO1 DCLK1 AGBL1 RSU1 SPAG16 RBFOX1 ADGRA3 LIFR ZEB1 CLSTN2 EIF2S1 TAFA5 PELI2 CCSER1 CAMTA1 CACNA1C CFAP43 NEGR1 DENND4B PTPRS PTPRT PTPRK PTCH2
SRD5A3 FBLN1 SEZ6L NGEF EIF3E ASS1 C6orf89 ESRRG LDB2 TFEC COL13A1 TMEM87A TSPAN15 BRD1 PTPRM HDAC4 TNIK RIT2 NMRAL2P MICAL3 MTUS2 AP1S3 CLASP2 ARHGEF3 KIAA1217
PRR16 KIF13B DOP1A LIMCH1 MACROD1 GBA3 OSBPL5 RERG GATAD2B KIAA1549L MIS18BP1 ZFPM2 RGS7 ECM2 SLC39A1 PLPP3 LNX1 CADM2 AKNAD1 SORCS1 ABCC11 HS3ST4 GARIN1B SCHIP1 SERPINB11
UMODL1 LOC339862 NAV2 PRKCB WDR72 PRKG1 DMPK CAPN13 PLD5 MRPL47 TMEM132D LOC728755 NTM ATP6V1E1 SBF2 LAMA2 ASTN2 MAD1L1 GLIS3 LUZP2 ASPA UBE2W ELOVL6 IQCJ KCNB1
ST8SIA6 SEMA5A SLC24A3 TMEM183A SPIDR SCLT1 ZKSCAN2 SEZ6 CDH4 GALNT13 GRM7 MYO3B ERN2 LINC00687 FAT4 RANBP1 RAD21 SRGAP1 TMEM165 UTRN MACROD2 THADA ERC2 DCAF4 SCN3A
ARHGAP15 SPTBN1 CLOCK FAM163A ENTREP2 NKAIN3 SEMA3E SGCD PARD3B NUP160 CFAP299 PADI3 SLIT1 CD38 SEMA4B GALNTL6 CTIF CCDC174 KMO CLIC5 TRMT9B LINC01621 FGF6 MTR SNAP25
RELN MAN2B2 FAM111B LRP5L NXPH1 OSBPL1A ITGB2 DAB1 KIF16B CFAP61 SGK1 MICOS10-NBL1 SAMD3 CSPP1 SNCA ABCC5 TOX PDZRN3 FRMD6 TTN SLC9A9 PELP1 LYN LINC00578 IRAK3
ROS1 PDCL2 CHD2 CCDC88C POGLUT2 IKBIP VWA3B APAF1 TNC MYPN ABCA8 ZFYVE1 SLC2A5 MYO3A TCF3 SAXO6 CACHD1 CPM HSD17B7 NCKAP5 NBEA RBFOX3 NRDE2 LINS1 RGS5
ARHGAP18 C15orf32 ISX ANXA11
